STAG3L4 (Homo sapiens): relations recorded in MSigDB transcription factor motif sets

STAG3L4 has its expression controlled by GATA1; GATA3; LMO2; STAT5A; ZEB1.